# H3K9ac K562 hg19 (part 1 of 2)

Organism: Homo sapiens
Source: Enrichr library ENCODE Histone Modifications 2015
Set type: genes marked by a histone modification in a cell type, from ChIP-seq
Resource: http://genome.ucsc.edu/ENCODE/downloads.html

Genes (3409):
RINL INTS10 ZNF225 CDCA7L SLC25A46 GALK2 UBE2Q2P1 COL15A1 MED1 EFCAB12 MAX CARMIL2 C1orf74 MIR3184 PMS2P4 CLGN MIR181A2HG LOC100288428 KCMF1 FAM174C AMZ2 COX20 ZNF585A RPS27A ERAL1
DTWD1 UBE2K MIR145 RASSF6 ZNF630 EDEM1 LOC100506804 ZC2HC1A ACTN2 KIFC2 MEAF6 SELPLG GPBP1 ATP6AP2 ARPC3 NUCLEOLIN ARHGEF40 MS4A3 GPD1 SMG7 NCSTN RTN4IP1 FRG1 WDR53 LOC100507589
CDK8 SLC12A9 ABCG2 AUNIP NAPEPLD DNAJC3 ERP29 CFAP144 ZNF202 VTRNA1-3 INTS8 STMN3 DGKQ RNF20 SKA1 TMEM14B LYSMD1 ZDHHC7 MRPL2 SPAG8 ZNF460 NUP133 BEX2 LOC100128640 PRPF4
HYKK CBLB WDR75 SMPD1 ARMC3 FLJ36777 PLAAT4 DRAM2 ZDHHC16 SC5D ZNF451 ATOSA MFSD6 DNAJC24 TGFBR1 PIK3CA KPNB1 LRP12 PRR15L SMYD4 ANGEL2 SHBG CSRP1 ZNF584 NDUFAB1
MRPL41 OSBPL8 SLAIN1 NUP188 BTN3A3 ADNP ABHD5 VPS33A SOWAHD DNAL1 BCL2L13 SNORD46 CFAP410 GXYLT1 LOC100288069 SH3BGRL2 HPS4 FAM114A2 PAX6-AS1 CLDN7 LOC647323 CCDC159 ERCC2 CRYBB2P1 SLC38A9
MIR4479 DPAGT1 HBS1L SAT1 ARL6 THADA CCDC178 TAF10 SENP3-EIF4A1 APMAP TAF15 DCBLD1 CCNQ CHTF18 SWI5 ZNF474 ZFPL1 STPG2 GTSE1-DT FAU APBB3 C16orf46 LOC100505715 RPUSD4 KCTD21
ZNF559-ZNF177 LOC100131347 JDP2 PWWP2B TMEM229B MED6 SRSF6 VMA12 EIF3D ERCC4 ZNF672 FZD3 SYCP2L LOC100294362 CUTA MTOR AHSA1 TRIM33 CGGBP1 RASSF3 COL8A2 ITGB1BP2 LINC00265 PMS2P5 DTX3L
MCRS1 ERCC8 USP51 ZNF564 TUFT1 POLL SLC2A8 SAP18 CYP4V2 CTSO ZNF540 USP31 ARMC1 COG8 RNASET2 CEP63 PGAP3 DNALI1 PRMT9 KCNMB4 NUB1 DCDC1 SUN2 SPTAN1 CPLANE2
ZNF786 LINC00235 RNF34 TEP1 SLC35D4 STRIP2 NKRF FAM234B TARDBP FLVCR1 FTCDNL1 TIMM10B PRR29 IRAK4 RAD54L NR3C2 ZNF300P1 EIF2B5 FBXO22 PALS1 ITPKC CCZ1 LOC340037 TNS2 ZNF783
NHERF1 COX5B RAB32 CYSRT1 ICE1 TCAIM ABCD1 UQCRH RBM38 RASA1 LYRM2 TMEM169 OFD1 PSMA6 ZMYM4 ULK3 AMZ2P1 C1orf174 DCAF4 EXOC3 ZNF740 LOC283481 HEPACAM2 SPIN1 ANAPC11
SDS EIF3L EMC3 RBM33 SNORD50A MYCBP NDUFAF8 SLC35B3 ARFIP2 GNPTAB NOC4L ZNF322 CXCL1 ZNF706 GATD1 SNX17 RAB35 GNAI3 KLHL6 GOLGA3 CCDC191 KRCC1 GTPBP2 LOC92249 MIR3960
CENPH CIAO2B HERC4 PDSS2 SLC33A2 SH2D7 MIR25 ZNF777 ERH RASGRP4 PLAGL2 ANAPC4 HAUS7 STK10 ZFP30 MRM3 PREX2 EPOP LOC439994 MSH4 TREH DCAF8 EFNA3 SELENOT TNFRSF13C
SIGLEC6 TMEM150B NBAS SHISA4 ATP5PB CRELD2 MRPL9 OSBPL7 WDR7 RLBP1 RAB4B-EGLN2 EMC6 SLC4A1AP TTK ELP3 TMX2 ZSCAN21 ENTPD3-AS1 NELFB SYT3 CA8 PMM2 LOC643542 THAP12 EEF1DP3
SIMC1 SDHAP3 NFATC4 SP2 VPS35L LOC100131089 DYNLL1 RPA1 MTMR12 STX1A AGO1 DYSF IDS TMED1 IL17RA RHD KDM2B RTRAF ANKRD31 RWDD3 MKLN1 HELZ2 OSTF1 ZNF488 BORCS8
VPS50 USP18 THOC1 STARD7 CHD2 MFAP3 PIF1 LYST HEY2 LATS2 EEF1B2 CTSF USH1C TMEM243 TMEM272 NR2C2 GJC2 PER2 LINC01465 ATG14 GTF2H2C_2 IL18 POLK MIR4783 ENTPD3
LEPROTL1 CCDC102A MED30 PARK7 PDZD9 DNAJC22 MOCS2 STRN3 GALNT7 EIF3B PNO1 OR51T1 CLDN11 USP15 MIR4767 GALNT10 SAP30L SCARNA12 RUNDC1 BUD13 LRIG2 OPHN1 CEP192 ZNF614 PREPL
TDRP MDGA1 TLCD3A RABAC1 GANC TTLL7 CHAC1 PPP4C LRRTM1 MACROD1 KLC2 NEMP2 DNAJC17 NDUFA6 CDC23 PDP1 WAS INSR FAM86HP EML3 MIR326 PIK3R2 LOC100506469 ZNF582 LOC285540
SPSB3 SLC35G2 LOC641518 LGALS3 NEMP1 YIPF2 IL12RB1 ICAM5 ATP5MC1 KMT2E RELA MESP1 AK9 PURA LRRC28 PIGA IQCE FSCN3 PFDN1 ZDHHC4 GNB1 CROT GLMN COQ10B ADCY3
DPP7 LOC100133957 ARL5B CFAP20DC SLC71A3P EZH2 ANKHD1-EIF4EBP3 CDK11B VWA5A LOC100505666 PTMS FBXW7 MRPS12 DPY19L3 CIT TMTC3 SFT2D2 CD226 MTX1 ZNG1C TP53INP2 PTGS1 TMEM91 SAXO2 CCDC180
SLC7A6OS RAB20 TSPYL4 TRMT61A C3orf38 CCNDBP1 TMEM43 TTLL1 FAHD2A SRCAP DCAF11 ATP5F1A CILK1 HACL1 EPC2 IL10RA SCN3B SUGT1 E2F7 MIR4453HG RUSF1 RNFT1 DUSP10 PNN C6orf62
HERC3 WDFY2 OGA LOC170425 KPNA6 ANAPC2 PIAS1 EIF2B4 WDR37 NUDT4 FAM114A1 WASHC2C FAM135A STAM CREB1 FPGT-TNNI3K CALB1 ZNF75A WWC2 GBX2 SLC5A6 MRPL15 SLC25A12 MIR4754 ZNF561
MANF ANKRD13C-DT CCDC28A ZNF688 ORMDL3 ZC3H10 PSME1 ADAM22 GGPS1 SND1 DPCD SLC20A2 RBMX2 ELOF1 NOP14-AS1 SLC25A28 AAK1 RSBN1L MYLK-AS1 ABCB7 AQP11 LOC387723 TST MYL9 CMSS1
SIK2 BRCA1 VTA1 ZWINT WHAMMP2 PSMD9 SGO1 LUC7L3 CITED1 TRAF2 ALPK1 ZNF260 KREMEN2 C17orf58 MLLT10P1 ASB16-AS1 CCT6A2P MTHFR PFN1 CDC37 TUT4 SUPT4H1 CEP19 GALNT4 ZNF354B
ZNF775 PUM3 CSGALNACT2 ST3GAL5 ZNF248 FAM86FP TNFRSF17 ZNF670-ZNF695 MAN2B2 SYNGAP1 ADAM17 ZXDA ASH2L LNX1 ZFYVE26 TMEM186 NEURL4 MFHAS1 ARL2 USP4 ELP6 PCIF1 MRPL47 PKP2 ZNF512
PDHX SGCA MZT1 WDFY3 RBFOX2 PEX12 TSGA10 SECISBP2 ARMC2 XRN2 LOC200261 RABGGTA ROMO1 SDHC PXYLP1 HRCT1 RND1 RFX3 WSB1 TFPT SYCE2 DDX11L2 YAF2 ZNF77 TRADD
SFR1 MTRFR CEP290 FNBP1L MTHFD1 ANXA4 LOC728819 RTN4 HDGFL3 VAMP4 ASPNAT SUZ12P1 STAT1 NOL7 SREK1IP1 ZSCAN2 SATB2 OSTC IFRD1 SNX21 ISL2 MLF1 KIAA0232 FNBP1 DNAJC14
KRAS TRAPPC11 SRP68 UROS RIN1 MTCP1 SHISA5 NAXE DHRS12 AMN DNAJC25-GNG10 DTYMK ZNF317 LOC729852 IP6K2 RNF115 FRMD8 PPM1M HSCB SESTD1 PIR LOC642236 BAGE5 RPL26L1 TNFSF10
CCDC90B BAGE3 MCM8 MIR4309 ATP23 THRAP3 FAN1 CCDC15 KCNH5 PKD2L2 MIR22HG TBC1D8 ARK2N SCO1 LOC100507462 LPCAT1 GOLT1B IKZF3 STEAP1 AKAP7 TMTC2 SEMA4F ARFIP1 TIPARP-AS1 ZCCHC14
L3HYPDH FAM24B ATP10D GRWD1 BPTF DDX51 SBK3 POGLUT1 INTU PMPCA LOC728613 OAS3 MEAK7 KLF10 HDLBP ARSA KCNE3 TMEM131 EXOC3-AS1 NSD3 FAM185A ERCC6L ARMC5 YIF1A RBM18
NUDT16L1 KIAA1586 MYO1D MOSMO SYNGR1 GTF3C2 SLC66A2 ARID5B PGBD4 AXIN2 NDUFAF3 TP53BP1 MARF1 MYOF CREBL2 MRAP2 TEFM ACO1 TAF4 DUS4L ORC2 C6orf52 AKIRIN1 CTBS CD2BP2
N4BP1 PLEKHM3 LHX6 CNOT9 CEBPZ MAU2 LYSET CD37 ATAD2B CDKL3 CHRAC1 HDIP1 ISYNA1 STX4 UBXN11 OLFML3 PAQR7 RHOH COPS2 LOC285375 ATAD3A COX11 ASB1 ZNF304 ATG16L2
SHARPIN ZNF826P DHRS4 ZNF230 SFT2D1 SEPTIN12 PHF7 USF3 DLG1 LRGUK ALS2 RHBDF2 FMO5 HMGXB3 NAT8B ERGIC3 KCNJ8 CTNNAL1 DKC1 ADA ARHGEF18 SSNA1 IL17D UBE2G2 SKP1
CYP2S1 LOC100268168 ALG14 ANKMY2 PHKG2 AKAP5 RLN3 OTULIN ALG8 NAA50 CEP350 BCKDHB UBAP1 MYL6B BRF2 VPS16 PCOTH DRC5 MLX METTL27 EPG5 MSH6 ACBD7 PTPA MBOAT7
KIF1C DSCR4 RNASEH1-DT BTN3A2 FZR1 PALB2 WDR70 HSPA14 SERTAD3 AP1M1 TMA7 LRP11 HID1 HAPLN3 LENG1 TRIM47 PTK2 CAPN5 TEX19 DKK4 CISD2 MRRF GPRC5C LOC645212 TINF2
REEP2 OSMR EEF1AKMT2 KAT8 TMEM60 SLC66A1 AFG1L SKA3 CAPN1 SELENON LYRM9 SLC17A5 XTBD1 SLC19A2 TMEM273 EIF4EBP3 PLD3 SPINDOC ZNF18 ZEB1 PARD3B HIVEP2 CLP1 MIR1915 NT5DC3
TEF IKBIP ZMPSTE24 PIGB RBBP4 NR4A1 SPRYD3 TENT5B ZNF571 PSMD3 ASAP1 GORAB SLC30A3 CAPN15 VEZT POMGNT2 PLBD1 AP4B1 LOC100128288 THAP2 ANKRD39 NSL1 CACFD1 HDAC9 TFIP11
ANPEP KMT2E-AS1 CFAP68 ABRAXAS1 CCDC63 AKAP11 CSRP2 DHX38 YPEL3 LAMB4 TRA2A MXRA8 RERE ZNF514 PHB1 SDSL MEIS1 GABARAPL2 FUCA1 ZPR1 PRRG2 CCDC87 CRTC1 MESP2 H4C5
ARPC5 TTLL11 LOC344967 CIMAP3 ARAP1 MIR4519 CCT3 PRKN PMS1 PRDM1 MIR1914 HDHD2 BRD9 SLC68A1 DISP3 KBTBD8 LAMTOR5 PPP3CC FAAP100 RCHY1 C9orf85 DNAAF8 WASHC3 MAN2C1 TACC3
CBL TMEM167B BICDL3P LOC286367 PCDHGA4 RARB ARMC6 OGFOD1 CHPF LIN7B SLC66A3 PRIM2 CDIN1 TMEM117 MIR1282 ABHD11 NDUFAF1 SMARCD3 MROH8 APOBEC3C LOC338651 NGRN IFIT1 EVI5 LOC100133612
PTPRH SNX29 SPRYD7 UBN1 RRP9 PSMG3-AS1 TMEM128 COMMD10 CRADD ETHE1 DHDH SAR1B ARPC4-TTLL3 NTHL1 WDR5 SPAG4 GPATCH2 GON7 DIMT1 POLR3G ALDH2 KCNQ1OT1 HIP1 C19orf12 MFSD1
ADGRV1 C4orf46 C2orf76 CEBPA ROM1 MYRIP PRR19 CCDC7 ANKRD63 RGS2 ISCA1 RNF185 HNRNPH2 PRDM10 ASPH EFL1 RSPH4A B3GNT1 SNORD26 LRRC58 TRAPPC8 NQO2 GMCL1 ZGRF1 PPP3CA-DT
CORO1B SLC16A5 TM6SF1 COPE PPWD1 KCNQ4 RCAN3 LOC100131726 ADK NUDT1 NDUFV3 MRPS27 MED29 CASTOR3P NDUFC2-KCTD14 TUBE1 ATP7A SUGP2 DENND1C CEP83 PRKCH CCDC110 IKZF5 SMDT1 TMEM127
TSC2 DHX34 DZIP1L BBLN EIF2B3 LOC100128788 GPR37 HDAC5 IRF6 TECPR2 C2CD5 MTMR11 GPRC5A FLJ36000 PSMA7 ARPC1A C17orf75 CCDC34 PLAU FBXO48 OR2L13 CTTN SYNPO2L DDX31 PLCB3
TNFRSF14 ZNF428 SMIM14 MAPK1 EIF2S1 ZSWIM3 SIRT5 PPP2CA DUS2 DOLK NPM3 CNOT3 LOC254100 FBXO17 CTRL SLC7A7 ZNF613 DNAH7 HEYL PKN2 BRF1 ZSCAN23 CZIB TULP2 UTP15
PPFIA1 AP4M1 THOC7 ZNF879 SLC25A4 WDCP MGST2 PILRB SNORA71D TRMT1L PPP2R1B TRAIP ING5 PLEKHH1 EFCAB7 LOC100507466 TRIM56 POLB SPAG17 DNAJC28 SESN1 CD276 TERF1 SRGAP3 PTGIR
PACS1 GLA TMEM45A PEAK3 ELMO2 ADPRM TAF9B MED11 TXLNG UBE2A APLP2 ZNF605 UCKL1 LOC144486 PYGB TRIM32 LOC284751 PPDPF CDIPT ENDOV TAF5 SRA1 PPP1CB NFX1 TIPIN
ALG12 HPS6 ZBED8 ATP6V0C FGF5 SENP3 CDKN1B RAD9A CREB3L4 PDE6D COCH CCDC171 C12orf60 SOD3 RCAN3AS CCDC6 NICOL1 LOC389765 MRPL57 GAB1 KIAA0753 SIKE1 WDR62 ITPRIPL1 OGDH
FKTN PRPF31 FZD9 HAS3 MIR2110 ADGB ZNF83 KCTD12 TBC1D32 TMEM107 TCEANC FBXO11 TNRC6A DYNC2I2 TIGD6 LARP1B SSC4D PLPP7 DHFR2 EXTL3 TMEM38B POLR2J2 ULBP2 ARF6 IRF1
SMOX TMEM203 PROZ IFI27L1 DEUP1 DCTN5 ZNF573 MSL3B ZNF81 MAPK9 SNORD59A LOC440335 NUDT19 RRN3P3 RNF222 BORCS7-ASMT ERBB2 CEP68 DOCK6 GAA ZMAT1 SP8 ECSIT CTHRC1 MDC1
PTH2R ABCE1 RIMKLB FKBP1B S100A6 ACVR1C FAM156A PPTC7 DOK1 ZNF221 RPIA ZNF343 CPTP DCK SON KDELR3 SLC31A2 TRAF3IP2-AS1 OST4 ZNF579 GYPC POLA1 MAN1B1 SEC31A LOC284440
SLC25A43 KYAT1 PPIL3 LOC388906 PAXX SEC22A SUMF1 PSME3 ZNF3 PLEKHG6 DHDDS TPT1 STYK1 GLUD2 CENPBD1P FBXO32 ACP6 HEBP2 PHAF1 RTKN2 ZNF426 KLHL12 TECPR1 RAB33B SLC71A1
PPOX VSIG10L RBM7 NPPA-AS1 CNOT1 CFAP119 CCNF SNUPN CAMSAP1 MTRR TP53TG1 MAP4K3 CD151 SNORD76 LGALSL LAMB2 MTF1 MPV17L2 MIR3615 PSMC5 SLC38A12 RTTN CFD TSG101 RNASEH1
FAM24B-CUZD1 LOC100131655 NDUFS2 PCDHGA7 ZNF174 MAP3K11 ZNF524 TMEM67 LOC100128164 TRIM59 HMGCR ACADSB LOC100507194 SUMO3 ZNF300 RECQL4 NCAPD2 APPL1 PACSIN2 MINDY4 APAF1 FANCA S100Z LRRC41 UQCR10
TLNRD1 RMI2 LRRIQ3 UTP25 SACK1G SPMIP4 IL9R DTX4 CDC37L1 ZNF490 GORASP1 GALNT6 SLC12A5 DIP2A GMPPB GDPD3 COPG1 AARSD1 ABCA2 PNCK MANEAL ACACA XPC KIAA1191 GNAZ
SIRT4 VPS37A DUSP23 ANKRD26 SCYL2 RAB43 RUSC1-AS1 NIPAL1 PACS2 LOC100506874 AKIRIN2 MRGPRE QTRT2 SOAT1 DYNLRB1 WDR54 UBE2D3 TM7SF3 NCK1 TCTN1 UTP11 TSPAN9 MAP3K10 XRCC5 QSOX1
KLF5 IARS2 CLMN TCP11L2 LOC100505687 SLC2A10 AURKAIP1 PLSCR3 INO80 THPO EDEM2 BBS2 TMEM131L ITGB1BP1 EDF1 ACBD4 PACRGL LOC100132077 TBKBP1 LOC100289511 MRTFA AP5B1 SYVN1 DAGLB SEPTIN7P2
SUPT6H TGFBR3 ST3GAL3 TYW5 PHKA1 SPAG16 C11orf91 ADCK1 RRM2B NCAPH PMVK ERLIN1 CLCN5 MANSC1 ZEB1-AS1 ZNF501 USE1 RCOR3 TBL3 EPHX2 CTNS SPAG7 HSPD1 RALGAPA2 POP4
YY1AP1 NFKBIA GTF2I ARHGAP22 TRIM35 VTI1A TMEM167A YWHAG CETN1 QPCTL ZNF791 FNIP2 ARID3A PLCB4 DLG4 BAGE4 VPS45 KBTBD3 PLEKHM1P1 ZBTB3 SBDSP1 SHKBP1 RASGRP2 SLC35A2 CHN1
LRWD1 AIMP1 TUBGCP5 TXNDC11 POLR1H KATNIP NDUFS3 PGS1 ZBED5 SLC35B1 ARHGAP24 MORN2 LOC439949 RGS16 DNAJC4 QSER1 FAM149B1 ABCA6 YIPF6 FKBP3 ERGIC1 SNORA50C DENND2C IL34 ARAP3
DEPP1 IDH3B HOXB4 MTREX NSMCE1 SMUG1 DDX46 MRTFB PATL1 ITGB2 SPAG5-AS1 MIR4651 OOSP2 LOC730091 CIB2 PLCL2 CCDC57 BCAS3 ITGB3BP PPAN GPAM NUDT11 OAZ2 CSTF2 MCMBP
MRPL14 NDUFAF2 SPATA13 TMEM8B KLF14 IMMT PKNOX1 LOC100505648 ZNG1E ENSA SERPINE1 SLC25A19 RWDD1 ZNF134 SCAMP1 CLTCL1 MIR1260B GATC ZNF79 LINC01446 NFKBIZ ZNRD2 YAE1 FHIP1B SP110
VTRNA2-1 SAMTOR ABTB1 PAXIP1 MUC20 PLCD3 LINC00240 MGC2889 CFAP20 CACTIN-AS1 ATP6V0A1 SMAD4 RWDD4 PAXBP1 BLZF1 ZBTB20 EFHC2 SF3A2 LSM14B CD99L2 JMJD6 EPB41L5 FRAT1 MUC4 XAB2
LOC100292680 ANAPC7 FBF1 CYB5A NIP7 GPS1 SDF2 RALGPS1 EXOC2 BAX SUOX TNFRSF10A-DT DELE1 ZNF432 GABPB2 SLC29A1 MIR141 PSAP FLJ34208 S1PR2 MIR1292 ZNF271P NCLN ALAS1 ZDHHC24
TIMM50 UBL5 CHCHD6 SUPT5H SLC71A2 ZNF397 SEPSECS KDM6B LOC728024 RHNO1 MIR451B HARS2 ARL1 TMEM267 SLC35A3 RHBDD3 TPP2 TEX22 BBS7 TRMT1 ZNF8 CERK SERHL2 USP27X F2RL3
MCM2 ZDHHC19 RAB1B RFC2 RFC3 PTK2B UFD1 EIF5 ARHGAP12 CCDC183 ANKS3 C15orf61 SLC22A15 ZW10 DEPDC1B FLVCR1-DT YRDC TULP3 PDCD5 ZNF592 GLT8D1 LOC148824 FKBP7 FTO DOCK4
ZNF544 CITED2 MZT2A FIBCD1 ZNF180 ZNF785 PCF11 SCAMP2 SEC61A2 ZNF555 OCA2 M6PR TTC39A ZNF420 CASP9 ZMAT3 TOM1L1 PEX11B HOMER1 NDRG1 RDM1 SLIRP SPPL2B ODF2L PEPD
LOC100507173 RIMS3 PLRG1 GSTT1 MED18 AFG3L1P POLE4 SDHAF4 MTFR2 PGAP1 MRPS15 ANKRD9 DDX54 PBK PNPLA6 CDK3 LOC100132352 RABGEF1 VPS54 ZFP69B ABCG5 GTPBP10 SMCO1 LINC-PINT CD2AP
SNORA21 NMRAL2P SCIN FOS LOC100302401 LOC100506233 EFHD2 ANKRD49 RNF4 PET100 SNRPE TYK2 ACER2 KIF9 ZNF32 LYPLA2 ZNF517 JAGN1 MIR4665 DRAM1 SGMS1 SUCO PACC1 SFXN4 EXD2
TMEM86A RSAD2 LOC100506844 TMEM62 ELAC2 MATN1 LDAH ARMC7 ISCA2 ZBTB6 MRPL20 HEMK1 C2CD2 NUP93 TIPE1 LPIN3 YJU2 AMBRA1 BRPF3 CENPQ ATP5MG IFT56 ZNF574 HILPDA TP53INP1
